Gene set: gated channel activity
Species: Homo sapiens
Database: Harmonizome dataset GO Molecular Function Annotations 2025
Description: Catalysis of the transmembrane transfer of a solute by a channel that opens in response to a specific stimulus. (Gene Ontology, GO_0022836)
Link: http://amigo.geneontology.org/amigo/term/GO:0022836
Set type: molecular function
Association: gene-molecular function associations from curated gene annotations
Measurement: association by literature curation

Genes (18):
TMC5 TMC1 TMC6 KCNK1 TMEM266 PIEZO1 TMC3 TMEM63B SCN7A TMC8 TMEM63A TMEM63C PIEZO2 BEST1 TMC7 KCNK2 TMC2 TMC4
